Kinase: COQ8B (coenzyme Q8B)
Organism: Homo sapiens
Source: KEA3, HIPPIE library
Content: binding partners from HIPPIE

Interacting proteins (36):
- COQ9 (coenzyme Q9)
- CD27 (CD27 molecule)
- COQ8A (coenzyme Q8A)
- ATP5PB (ATP synthase peripheral stalk-membrane subunit b)
- APLNR (apelin receptor)
- HSCB (HscB mitochondrial iron-sulfur cluster cochaperone)
- RNF123 (ring finger protein 123)
- VIPR2 (vasoactive intestinal peptide receptor 2)
- PREP (prolyl endopeptidase)
- ERAL1 (Era like 12S mitochondrial rRNA chaperone 1)
- CHCHD2 (coiled-coil-helix-coiled-coil-helix domain containing 2)
- COQ3 (coenzyme Q3, methyltransferase)
- COQ6 (coenzyme Q6, monooxygenase)
- P2RX4 (purinergic receptor P2X 4)
- ATP5PO (ATP synthase peripheral stalk subunit OSCP)
- C1QBP (complement C1q binding protein)
- COQ4 (coenzyme Q4)
- TIMM50 (translocase of inner mitochondrial membrane 50)
- PMPCA (peptidase, mitochondrial processing subunit alpha)
- ADCK5 (aarF domain containing kinase 5)
- ATP5F1E (ATP synthase F1 subunit epsilon)
- STOML2 (stomatin like 2)
- ATP5F1C (ATP synthase F1 subunit gamma)
- COQ7 (coenzyme Q7, hydroxylase)
- COQ5 (coenzyme Q5, methyltransferase)
- TIMM44 (translocase of inner mitochondrial membrane 44)
- COQ8B (coenzyme Q8B)
- ATP5PD (ATP synthase peripheral stalk subunit d)
- GOLPH3 (golgi phosphoprotein 3)
- POLDIP2 (DNA polymerase delta interacting protein 2)
- SLC2A12 (solute carrier family 2 member 12)
- CD70 (CD70 molecule)
- EGLN3 (egl-9 family hypoxia inducible factor 3)
- CLPB (ClpB family mitochondrial disaggregase)
- ILK (integrin linked kinase)
- PMPCB (peptidase, mitochondrial processing subunit beta)
